pancreatic solid pseudopapillary carcinoma
Xenopus laevis, Alliance of Genome Resources disease annotations

A pancreatic carcinoma that is characterized by its papillary architecture.

Identifier: DOID:6827
Parent terms: is a pancreatic carcinoma
Evidence codes: IEA electronic annotation

Associated genes (2):
- ccnd1.S (cyclin D1 S homeolog): marker via orthology, IEA based on CCND1 (Hsa)
- ccnd1.L (cyclin D1 L homeolog): marker via orthology, IEA based on CCND1 (Hsa)
